GO term: sno(s)RNA catabolic process
Species: Xenopus laevis
Database: Gene Ontology annotations
Description: The chemical reactions and pathways resulting in the breakdown of snoRNA, small nucleolar RNA, any of a class of small RNAs that are associated with the eukaryotic nucleus as components of small nucleolar ribonucleoproteins.
Identifier: GO:0016077
Synonyms: sno(s)RNA breakdown; sno(s)RNA catabolism; sno(s)RNA degradation
Parent terms: is a RNA catabolic process; is a sno(s)RNA metabolic process
Aspect: biological process
Evidence codes: IDA direct assay

Genes annotated directly (1):
- nudt16.L (nudix hydrolase 16 L homeolog): acts upstream of or within, IDA PMID:15053875; IDA PMID:17567574; IDA PMID:18820299
